Transcription factor: ZNF44 (zinc finger protein 44)
Species: Homo sapiens
Database: ChEA3 tissue library, pancreas
Content: genes co-expressed with the factor in samples of this tissue

Co-expressed genes (300):
RP11-203I2.2, RP11-526D8.7, BLACE, GALNTL5, TSPYL6, SPATA6L, RP11-15E18.5, AADACL3, CHRNA1, GRK7, AMZ1, OR56A7P, RP11-1109M24.12, HTR4, DELEC1, AC009091.1, ZP2, STPG1, OR9Q1, RP1-223H12.5, CES5A, BPIFB2, SGK3, GH2, RPL21P44,
SLC6A13, HYDIN, OR51G1, RP5-930J4.5, NDE1P2, AC006335.11, ZNF541, CTD-3145H4.1, GOLGA8IP, RP11-72B4.2, RP11-606M12.1, RP11-29O13.1, RP11-21I4.2, DBIL5P2, RP11-407P15.1, DUX4L35, BNIP3P40, RPL30P13, GOLGA6B, GABRR1, TATDN1P1, C8orf44-SGK3, RUNDC3B, YBX1P7, PCDHGB9P,
HSPD1P10, UBE3AP2, GOLGA2P9, PLSCR2, LEKR1, RP11-119H12.3, RBP3, RP11-810D13.1, ACTR3BP4, TEX35, BNIP3P32, MYL1, OR4C50P, VN2R3P, RSPH4A, SPATA31C2, RPL32P9, ESRRB, OR10R3P, RP11-467I20.5, MARK2P15, AC008759.1, PABPC1P7, IGBP1P4, RP1-228P16.7,
DYDC2, RP13-539F13.2, HEATR4, ZNF812P, ART1, ZNF209P, AC002543.2, FRG1FP, RP11-65B23.3, RP11-526I8.2, LA16C-306E5.1, MTCO1P4, AF238380.8, OR1P1, AGGF1P8, CST8, CLCA3P, BPIFB9P, RP11-19P22.6, AC066692.3, MMP27, RP11-1006G14.5, RP11-222O23.1, OR4C12, NPM1P49,
RPL21P54, BRWD1P2, OR9N1P, AC068287.1, RP11-143H17.1, CTBP2P1, IGHVII-74-1, RP11-1109M24.7, RP11-822E23.3, OR4A16, AC010878.3, RP11-646J21.7, TMT1AP1, RP11-162A12.3, TMPOP1, OR5BS1, RP11-266I3.8, SLC9B1P3, RP11-123C21.1, OR9R1P, WI2-89927D4.1, DEFB105A, CTF2P, XXBAC-BPG34I8.3, KRTAP19-9P,
CLLU1, RP1-276J11.3, BOLA3P4, IGLVIVOR22-2, USP9YP26, RP4-560B9.6, RP11-390P2.2, FLJ42102, RP11-561O4.1, RP11-644F5.17, NIFKP1, RP11-137P24.5, DNM1P46, ANP32BP2, AC243756.1, DUX4L37, CTC-412M14.5, NMD3P2, RP11-571I18.2, CTB-152G17.5, GAPDHP45, RP3-415N12.1, RP11-96K14.1, SCGB1D5P, PHF24,
RP11-64D22.1, MTCO3P11, RP11-111F5.6, IFIT6P, RP11-351I24.3, TARDBPP1, RP11-578F21.6, CTD-2522E6.4, RP11-548K12.6, RP5-1155K23.4, GGNBP1, RP11-361M10.3, RP11-652G5.2, RPS15AP5, MDH1B, C1orf105, RPL21P3, REDIC1, XAGE5, CTC-308K20.4, RP11-365O16.1, LRRC55, AC055876.1, ATP8A2P3, CEP164P1,
GJC3, RARRES2P11, RP11-370B6.1, RPS3AP33, CCER1, XBP1P1, RP11-686D22.6, CTD-2554C21.2, AC108039.3, SPINK6, PPIHP1, CCDC158, GUSBP4, RP11-753C18.8, SAXO2, MARK2P4, RP11-389C8.1, MYH3, NPAP1P2, CXADRP3, FAM180B, RP11-637O19.3, RPL23AP12, SERPINB11, IDO2,
GOLGA6C, SEPTIN14P4, KLK2, RP11-1099M24.8, CAB39P1, TPK1, RP11-453N18.1, GPR25, RP11-324H7.1, EEF1AKMT3, AC138517.4, C1GALT1P3, TOGARAM1, HMGB3P20, SLC36A3, RP11-1134I14.2, RP11-331H13.1, RTP1, HMGB1P14, ZNF667, PRR13P4, CFAP47, THUMPD1P1, RP11-106M3.5, CDC20B,
ZNF554, ZIM2, CBX5P1, MEMO1P1, RP11-64K12.1, ADGRG3, NFX1, ACTG1P17, RP11-885B4.2, CTD-3105H18.14, ZNF773, SLC23A1, NXNL2, SLC22A8, RP11-343C2.7, CPQ, CNTNAP3P1, C1orf146, CYP4A22, SLCO6A1, MTND5P35, RP11-597G23.1, TMEM89, KRT8P30, JAM2,
VN1R2, AC005154.7, TIMM8AP1, SCGB2B2, EEF1A1P2, RP11-677O4.4, PTPN2P1, CTD-3236F5.1, RP11-447H19.1, ENPP7P11, RP11-244E17.1, RFX2, HMGN2P34, SMIM35, HSPA8P15, RP11-182I10.2, SPATA31C1, RP11-479A21.1, SLC5A8, MRAP2, RPS9P1, TAF9BP1, RP11-407P18.1, PGPEP1L, RP1-199J3.5,
EFCAB6, AC019206.1, SUMO1P4, RP1-191J18.65, CLEC6A, MC2R, RP11-267N12.2, OR13I1P, THAP6, IRAK1BP1, IQSEC3P1, RP11-646I6.3, RPS3AP30, LUZP2, GOLGA2P11, NF1P7, CTB-167G5.6, CFAP210, DRC9, APOBEC4, ANO4, IL12RB1, TMPRSS11D, UPF3AP1, CTSLP8
